histoblast morphogenesis (GO:0007488)
Drosophila melanogaster, FlyEnrichr library GO Biological Process 2018

Set type: genes annotated to a Gene Ontology biological process

Genes (12):
- Dad (Daughters against dpp)
- stg (string)
- Cks30A (Cyclin-dependent kinase subunit 30A)
- EcR (Ecdysone receptor)
- dap (dacapo)
- esg (escargot)
- Cyp301a1 (Cytochrome P450 301a1)
- Mad (Mothers against dpp)
- tkv (thickveins)
- lgs (legless)
- wg (wingless)
- chic (chickadee)
